Organism: Homo sapiens
Source: miEAA, NPInter mature

microRNAs (1):
- hsa-miR-106a-3p

microRNA set: RP11-492E3.1
